Atg4d
Mus musculus, miEAA, NPInter mature

microRNAs (4):
- mmu-miR-1193-3p
- mmu-miR-1907
- mmu-miR-324-3p
- mmu-miR-432
